# mmu-miR-6905-5p

Organism: Mus musculus
Source: DIANA-TarBase v9

Targets supported by HITS-CLIP (2):
Osm Zfp850
